Organism: Bos taurus
Source: Gene Ontology annotations
Aspect: molecular function
Evidence codes: IBA biological aspect of ancestor; IDA direct assay; IEA electronic annotation; IPI physical interaction

Genes annotated directly (5):
- PRCD (photoreceptor disc component): enables, IPI with RHO PMID:23672200; IBA; IEA
- IFT20 (intraflagellar transport 20): enables, IEA
- RHO (rhodopsin): enables, IDA PMID:11566136
- SAG (S-antigen visual arrestin): enables, IEA
- ARR3 (arrestin 3): enables, IEA

GO term: opsin binding
Binding to an opsin, any of a group of hydrophobic, integral membrane glycoproteins located primarily in the disc membrane of rods or cones, involved in photoreception.
Identifier: GO:0002046
Parent terms: is a protein binding
